microRNA set: potassium channel complex (GO:0034705)
Species: Rattus norvegicus
Database: miEAA, GO Annotations indirect mature

microRNAs (1):
rno-miR-223-3p
